Transcription factor: ZNF579 (zinc finger protein 579)
Species: Homo sapiens
Database: ChEA3, ARCHS4 co-expression library
Content: the 300 genes whose expression follows the factor's most closely across public RNA-seq samples

Co-expressed genes (300):
GATD1, SOX12, PPDPF, RPS15AP38, NLGN2, UNCX, PTMS, HMGB1P39, H2AZ2, CTXN1, PCGF2, FBRSL1, HES4, LHX2, MIDN, FAM171A2, NAT14, MAP6, NR2F2, RPL13, MARK4, MLLT1, EPN1, ANKRD13B, ATP6V0C,
ZNF48, SMARCA4, ZNF358, CNIH2, RPL17P25, DPYSL4, KIF7, ZNF618, MEX3A, MATCAP1, SH3GL1, UBE2M, PRR12, LENG9, YIPF2, ELAVL3, ZNF787, ZNF865, DYNC2I1, MAB21L3, SCAF1, SLC2A4RG, DVL1, FAM89B, GPSM1,
SIX5, GPC2, GRIN2D, SOX3, DDAH2, ZNF219, NCOR2, SCRIB, ACCS, RING1, DTX3, BASP1, ATN1, MAP2K2, FBXL19, MAP7D1, UBALD1, ANO8, ELFN1, MTA1, DLGAP4, PHF21B, RPL36A, WIZ, LHX5,
SBK1, GDF11, GLIS2, KIF5C, AP2A2, NR2F6, FSCN1, CSNK1E, IER5L, RPL37A, UBE2R2, PRR36, ARHGAP23, GSK3A, SCRT1, VPS37D, PTOV1, METRN, ARVCF, HNRNPA1P40, RPL36AP43, LRP3, APC2, RPS9, PIK3R2,
FAAP20, RPL36AP39, PIDD1, ECI1, ERF, NACC1, RPL17P37, GNRHR2P1, BCAR1, NPIPA3, RNF187, IGF2BP2, PTPN23, TMEM200B, BRI3, CASTOR3P, TM7SF2, EFS, WNT7B, CAMK2N2, SEPTIN9, MAPK11, ZNF428, LSM14B, NHLH1,
NDN, SINHCAFP3, DALRD3, PABPN1, TONSL, CENPB, B4GALT2, BCRP3, RPL27AP8, H1-10, BAG6, RPS24, FNDC5, RAB11FIP3, NSUN5P2, ZNF205, CEP131, PDAP1, ZNF784, UBE2S, SSBP4, CIC, RAB11B, ZNF598, SSBP3,
ZNF768, HES5, AKT1S1, AGAP3, LINGO1, NUMBL, TXNL4A, ZSCAN18, GJD2, SCAMP4, NELFB, CTDNEP1, AGRN, MZT2B, CRB2, NACAD, RPS19, AP3D1, MGRN1, RPS15AP11, ENKD1, CBARP, FZD2, ZDHHC8, PELP1,
REPIN1, MAGEF1, MAP1B, DAPK3, DYNLL2, FOXP4, GDAP1L1, GTF2IP1, ENTREP3, RPL36, ZFPM1, B3GALT6, KLHL35, ZNF629, NME4, SF3A2, ZFHX2, ZFAND3, RPS8, GNRHR2, GTPBP3, CELF5, UCHL1, TNRC18, MPND,
AMH, PAK4, GPR153, FEZF2, SPIRE2, LRRC4C, STAG2, CACNB3, ARHGAP39, HCFC1R1, AHDC1, SEZ6L2, SAMD1, MEGF8, BTBD2, OBSL1, HTATSF1P1, ADGRL1, TMEM259, GPC1, STMN3, LIMK1, RPS15A, GADD45GIP1, B4GALNT4,
PALM, RPL39P40, SELENOO, ZNF777, EMC10, ZNF302, GIPC1, GNAS, RPS2, ANKRD11, POU3F3, MBD3, EVI5L, TMEM8B, PPP1R14B, RPS27P14, KCNH8, PLXNA1, RACK1, TMEM132A, TSR3, NDUFV3, MEX3D, RPS15, RPS10,
ZMIZ2, CCDC106, KDELR1, NXPH4, MOV10, RPS29, PGM5P2, HDGF, SOX1, BRSK2, FUZ, RPL37P6, CDH24, NPDC1, NECTIN2, RBM25, DPYSL3, HS1BP3, RPL38, MARCKSL1, RPS3AP42, RPL17, VEGFB, STRN4, TCF3,
KMT5C, CNTFR, LRFN4, TRIM28, RAC3, LRRC4B, IRF2BP1, RCOR2, NDUFB11, CUEDC1, LZTS2, MED25, PPP1R26, KLF16, CD276, RPL26, CCDC34, INA, ZNF444, GOLGA2P7, RPL28, U2AF2, STMN2, GDI1, PLPPR3
